melanization defense response (GO:0035006)
Drosophila melanogaster, FlyEnrichr library GO Biological Process GeneRIF

Set type: genes linked to the term through PubMed papers that mention both

Genes (9):
- p38b (p38b MAP kinase)
- p38a (p38a MAP kinase)
- PPO2 (Prophenoloxidase 2)
- Rac2 (Rac2)
- PPO1 (Prophenoloxidase 1)
- Tep4 (Thioester-containing protein 4)
- PGRP-LC (Peptidoglycan recognition protein LC)
- GNBP3 (Gram-negative bacteria binding protein 3)
- Rpn3 (Regulatory particle non-ATPase 3)
